SCMH1 (Scm polycomb group protein homolog 1)
Homo sapiens, ChEA3, ARCHS4 co-expression library

Content: the 300 genes whose expression follows the factor's most closely across public RNA-seq samples

Co-expressed genes (300):
FIP1L1, ZBTB7A, MAST2, PRRC2A, RERE, PRPF8, SPATA31A3, AKAP1, ACSBG2, SMCP, REPIN1, ALMS1, ATN1, ARHGAP35, HCFC1, RPL29P11, TCP11, PRR30, ZBTB47, UBR4, TRRAP, TSSK2, MAZ, UBA1, MYO18A,
GCN1, CYP4F24P, KMT2D, PRM2, NFIX, B2M, UBQLNL, HUWE1, DYRK1B, BAG6, FSCB, TRIM42, PRRC2B, ZNF768, SORBS3, SRCAP, ZNF664, NPIPA1, ZNF512B, SRRM2, CPSF1, POM121, ACIN1, HDLBP, NFIC,
SPEG, MAP4, ILF3, SPATA3, NSD2, MLXIP, TPPP2, YBX1, AP2A1, TSSK1B, CS, ACTRT2, ACACA, B4GALT2, ODF2, RPL23AP50, SREBF2, CDK16, CIZ1, DDX11, FAM187B, UBAP2L, JPH2, MTA1, ST3GAL4,
KAT2A, POLE, GTF2IP12, FBXO10, ABL1, MFN2, ETNK2, AKAP4, PTOV1, PKD1P1, BRPF3, KLHDC3, BPIFA3, OBSL1, GOLGA2P7, SF1, CIMAP1D, OSTF1, CLTCL1, ZC3H7B, SLC2A4RG, ADCY6, PHF2, DNAJC4, FHL1,
ZNF358, SPATA31D5P, CCDC188, ASB12, DVL1, RAI1, BLTP2, MLLT1, GIGYF2, LZTS2, HNRNPUL1, VARS1, PCDHGA4, CBX1, OR2U2P, HERC2, TPD52L3, PPP1R12B, GTF2I, TMEM63B, WNK1, GANAB, SLFNL1, KIF2B, SEC16A,
SMG5, FOXP4, MACROH2A1, SPATA31F1, MTCL2, ANKRD52, TSC2, GBF1, COQ8A, UBQLN3, MDC1, HSPB7, SMYD1, NFE2L1, SPATA31D1, DCAF6, RNASEH1P2, CLUH, AMOTL1, FHOD3, INPPL1, KIF1C, CPSF7, NUMA1, SUGP2,
LRRC37A4P, SMG7, PCSK4, DUSP21, AK2, SNRNP200, ANKRD13B, EIF4G1, GARIN5B, GTF3C1, KDM5C, ZFP92, ACTN2, SYNPO, HSPB6, TCEA3, FOXO6, INTS1, LENG8, DVL3, ECPAS, SPPL2C, GARIN6, MYO18B, LAMB2,
SPATA31F2P, CUL7, EEF2, ATP2A2, CABS1, TNRC18, LRP5, ADAM6, MACROD1, MTOR, TNPO2, CDRT4, VN1R32P, NEURL1B, YLPM1, MEF2D, WNK2, MYH7B, SPATA31A1, BAHCC1, ATXN2L, LDB3, HECTD4, SMARCA4, UNC45B,
ACO2, RAB11FIP5, TNNC1, LRRC20, PTK7, LARP1, PCNT, STPG3, SPATA31C2, HYOU1, PTPN23, TXNDC2, EEF1G, NEURL4, SCAP, ZNF608, WIZ, ANKRD17, PGK2, CHD4, ADGRA2, MICAL3, ELOCP4, MYOM1, CCDC196,
TNS2, NMTRS-TGA3-1, IGHD1-1, IGHD1-14, IGHD1-20, IGHD1-26, IGHD1-7, IGHD1OR15-1A, IGHD1OR15-1B, IGHD2-21, IGHD4-11, IGHD4-17, IGHD4-23, IGHD4-4, IGHD4OR15-4A, IGHD4OR15-4B, IGHD5-12, IGHD5-18, IGHD5-24, IGHD5-5, IGHD5OR15-5A, IGHD5OR15-5B, IGHD6-13, IGHD6-19, IGHD6-25,
IGHD6-6, IGHD7-27, IGHVIII-22-2, TRBD1, TRDD1, TRDD2, TRDD3, PIK3R2, NOP10, TMEM214, TRIM60P10Y, PRKCSH, SEMA6C, TSPY21P, TAOK2, ELOCP13, HCN4, YWHAEP2, EXOC7, OPLAH, OBSCN, KLHL38, SPATA31A5, ZFAND3, SYMPK,
DES, GARIN3, IGHD3OR15-3A, IGHD3OR15-3B, KRTAP5-14P, ODF1, SETD1A, PPP5C, PCYT2, ELOCP9, MYL3, POMP, FUS, PLCG1, TSPY16P, ACADVL, MTND3P3, GOLGA6B, CD53, SMARCC2, MSTO1, CDY8P, SNTA1, EIF4G3, SCN4A
